Myoblast -> Neutrophil Surface Expression Markers
Homo sapiens, Enrichr library Elsevier Pathway Collection

Set type: genes taking part in a curated pathway
Resource: http://www.transgene.ru/disease-pathways/

Genes (58):
- CD44 (CD44 molecule (IN blood group))
- SELPLG (selectin P ligand)
- ITGB1 (integrin subunit beta 1)
- SIGLEC9 (sialic acid binding Ig like lectin 9)
- CTSG (cathepsin G)
- CCR7 (C-C motif chemokine receptor 7)
- TFRC (transferrin receptor)
- CEACAM1 (CEA cell adhesion molecule 1)
- ITGA3 (integrin subunit alpha 3)
- CLEC4A (C-type lectin domain family 4 member A)
- HLA-G (major histocompatibility complex, class I, G)
- LPAR2 (lysophosphatidic acid receptor 2)
- SDC1 (syndecan 1)
- VNN2 (vanin 2)
- TLR1 (toll like receptor 1)
- LPAR1 (lysophosphatidic acid receptor 1)
- TLR2 (toll like receptor 2)
- DMD (dystrophin)
- TLR8 (toll like receptor 8)
- CD276 (CD276 molecule)
- CCR6 (C-C motif chemokine receptor 6)
- TNFSF11 (TNF superfamily member 11)
- CD14 (CD14 molecule)
- KLRB1 (killer cell lectin like receptor B1)
- ICAM3 (intercellular adhesion molecule 3)
- CEACAM8 (CEA cell adhesion molecule 8)
- CSF1R (colony stimulating factor 1 receptor)
- THBD (thrombomodulin)
- C5AR1 (complement C5a receptor 1)
- CD59 (CD59 molecule (CD59 blood group))
- MCL1 (MCL1 apoptosis regulator, BCL2 family member)
- FCGR3A (Fc gamma receptor IIIa)
- CEACAM6 (CEA cell adhesion molecule 6)
- CD55 (CD55 molecule (Cromer blood group))
- CD274 (CD274 molecule)
- CD24 (CD24 molecule)
- HLA-A (major histocompatibility complex, class I, A)
- IL4R (interleukin 4 receptor)
- CR1 (complement C3b/C4b receptor 1 (Knops blood group))
- CD40 (CD40 molecule)
- CD52 (CD52 molecule)
- CCR3 (C-C motif chemokine receptor 3)
- CLEC5A (C-type lectin domain containing 5A)
- LYN (LYN proto-oncogene, Src family tyrosine kinase)
- ICOSLG (inducible T cell costimulator ligand)
- FCGR3B (Fc gamma receptor IIIb)
- S1PR3 (sphingosine-1-phosphate receptor 3)
- CMKLR1 (chemerin chemokine-like receptor 1)
- CD47 (CD47 molecule)
- TNFSF13B (TNF superfamily member 13b)
- TNFSF10 (TNF superfamily member 10)
- SDC4 (syndecan 4)
- ITGAM (integrin subunit alpha M)
- NGFR (nerve growth factor receptor)
- CXCR4 (C-X-C motif chemokine receptor 4)
- FCGR2B (Fc gamma receptor IIb)
- FCGR1A (Fc gamma receptor Ia)
- CXCR2 (C-X-C motif chemokine receptor 2)
